# stat

Organism: Homo sapiens
Source: Harmonizome dataset GeneRIF Biological Term Annotations
Set type: biological term
Association: gene-biological term associations from literature-supported statements describing functions of genes
Measurement: association by literature curation

Genes (70):
MAPK1, CCND1, STAT1, EGFR, AMBN, ERBB2, CD2, TGFB1, LEPR, IL21, VEGFA, IL10RA, BIRC5, STAT5A, NR3C2, MAPK3, OSM, IFNB1, PRKCI, MMP13, MCL1, SOAT1, PIAS1, ID2, CCL19,
FOS, DKK1, CCL2, CTNNB1, IFNL1, KPNA2, PTPN11, IL22, KLF5, STAT2, HDAC2, STAT5B, USP18, SMARCA4, NR3C1, CSF3R, PRKCZ, TCF3, IL6, IL27, SOCS1, OSCAR, JAK2, IL13, IRF9,
MMP1, IFNAR1, BRAF, SOCS3, IL27RA, HDAC1, CAPN1, AR, JAK1, CRLF2, PTPN9, IFNG, KIT, TIMP1, STAT3, GH1, PIAS4, TYK2, THPO, IFNA1
